Melanoblasts, Neural crest
Mus musculus, singleCellBase

Papers: Spatiotemporal structure of cell fate decisions in murine neural crest
Tissue: Neural crest

Markers, PMID 31171666 (3):
- Dct (dopachrome tautomerase)
- Mitf (melanogenesis associated transcription factor)
- Pmel (premelanosome protein)
